Organism: Schizosaccharomyces pombe
Source: PomBase single-locus phenotype annotations

Genes whose perturbation gives this phenotype (5):
- pcn1 (DNA polymerase delta processivity factor): pcn1-K164R (amino_acid_mutation, Not assayed or wild type, Western blot assay) PMID:41330900
- pli1 (SUMO E3 ligase Pli1): pli1+ (wild_type, Overexpression, Western blot assay) PMID:26221037
- rpn12 (proteasome regulatory particle lid subunit RPN12): mts3-1 (unknown, Not assayed or wild type, Western blot assay) PMID:22730331
- slx8 (SUMO-targeted ubiquitin-protein ligase E3 Slx8): slx8-1 (unknown, Not assayed or wild type, Western blot assay) PMID:26537787; slx8-29 (unknown, Not assayed or wild type, Western blot assay) PMID:22730331; slx8-29 (unknown, Not assayed or wild type, Western blot assay) PMID:26221037
- ufd1 (Hrd1 ubiquitin ligase complex subunit Ufd1): ufd1deltaCt (partial_amino_acid_deletion, Not assayed or wild type, Western blot assay) PMID:26537787; ufd1-1 (amino_acid_mutation, Not assayed or wild type, Western blot assay) PMID:22730331

Phenotype: increased level of sumoylated protein in cell
A cell phenotype in which the amount of sumoylated protein measured in the cell is higher than normal when the cell is in the vegetative growth phase of the life cycle. Total protein or a specific protein may be affected.
Identifier: FYPO:0005619
Synonyms: increased level of sumoylated protein in cell during vegetative growth; increased sumoylated protein level during vegetative growth
Parent terms: is a increased protein level during vegetative growth
